Disease: Cernunnos-XLF deficiency
Species: Homo sapiens
Database: Orphanet rare diseases and associated genes
Description: Cernunnos-XLF deficiency is a rare form of combined immunodeficiency characterized by microcephaly, growth retardation, and T and B cell lymphopenia.
Identifier: ORPHA:169079
Parent terms: is a Polymalformative genetic syndrome with increased risk of developing cancer; is a T-B-NK+ severe combined immunodeficiency with microcephaly; is a Non-severe combined immunodeficiency

Associated genes (1):
- NHEJ1 (non-homologous end joining factor 1): disease-causing germline mutation(s)
